# EsrC iModulon

Organism: Pseudomonas aeruginosa PAO1
Source: iModulonDB, dataset precise411
Method: independent component analysis of an RNA expression compendium
Expression variance explained: 0.34%

Member genes:
- mexR (PA0424): multidrug resistance operon repressor MexR [Transcription]
- mexA (PA0425): multidrug resistance protein MexA [Cell wall/membrane/envelope biogenesis]
- ospR (PA2825): transcriptional regulator [Transcription]
- PA3718: major facilitator superfamily transporter [Amino acid transport and metabolism]
- armR (PA3719): MexR antirepressor ArmR
- PA3720: hypothetical protein
- nalC (PA3721): transcriptional regulator [Transcription]
- esrC (PA4596): transcriptional regulator [Transcription]
- oprJ (PA4597): multidrug efflux outer membrane protein OprJ [Cell wall/membrane/envelope biogenesis]
- mexD (PA4598): resistance-nodulation-cell division (RND) multidrug efflux transporter MexD [Intracellular trafficking, secretion, and vesicular transport]
- mexC (PA4599): resistance-nodulation-cell division (RND) multidrug efflux membrane fusion protein MexC [Cell wall/membrane/envelope biogenesis]
- PA4774: hypothetical protein [Amino acid transport and metabolism]
- PA4838: hypothetical protein [Function unknown]

Regulator: EsrC
Function: RND efflux pump
Category: Antibiotic Resistance
Overlap with the known regulon: precision 23%, recall 100%
